Organism: Mus musculus
Source: CellMarker 2.0
Tissue: Lung
Condition: Non-small Cell Lung Cancer

Marker genes (1):
- Mrc1 (mannose receptor, C type 1): reported as CD206; experiment (PMID 34791825)

Cell type: M2 macrophage, Lung, Non-small Cell Lung Cancer
Cell Ontology: CL:0000890
Papers: Smad3 Promotes Cancer-Associated Fibroblasts Generation via Macrophage-Myofibroblast Transition. Advanced science (Weinheim, Baden-Wurttemberg, Germany) 2021 (PMID 34791825)
